# Cppp

Organism: Caenorhabditis elegans
Source: Alliance of Genome Resources curated wild-type expression

embryonic cell

Genes expressed here (4):
- hlh-1 (Myoblast determination protein 1 homolog): (Nematoda Life Stage, immunohistochemistry) PMID:2175254; (Nematoda Life Stage, in situ reporter) PMID:18587405
- hlh-2 (Helix-loop-helix protein hlh-2): (Nematoda Life Stage, immunohistochemistry) PMID:9187144
- pal-1 (Homeobox protein pal-1): (Nematoda Life Stage, immunohistochemistry) PMID:11133155
- vab-7 (Homeobox protein vab-7): (Nematoda Life Stage, in situ reporter) PMID:8654927; (Nematoda Life Stage, RNA in situ) PMID:8654927

Identifier: WBbt:0006268
Parent terms: is a embryonic cell
